Organism: Homo sapiens
Source: GenCC gene-disease validity submissions

Genes (1):
- TAFAZZIN (tafazzin, phospholipid-lysophospholipid transacylase): definitive (x-linked, ClinGen) PMID:8630491 PMID:10484795; strong (x-linked, Labcorp Genetics (formerly Invitae)) PMID:302060 PMID:12930833; strong (x-linked, PanelApp Australia); definitive (x-linked, G2P) PMID:8630491; 1 more

Disease: Barth syndrome
Identifier: MONDO:0010543
